Phenotype: occipital arch cartilage
Species: Danio rerio
Database: ZFIN single-gene phenotypes, by affected structure or process
Description: Cranial cartilage which is a paired anterodorsal projection of the posterior end of the parachordal cartilage. It lies lateral to the notochord, just anterior to the posterior tip of the otic capsule. The bilaterally paired occipital arch cartilages fuse anterodorsally to the posterior edges of the auditory capsules and meet medially as the tectum synoticum (by 12 dpf).
Identifier: ZFA:0001504
Synonyms: occipital arch cartilages
Parent terms: is a chondrocranium cartilage; part of neurocranium
Aspect: zebrafish anatomy

Genes whose perturbation gives this phenotype (2):
- ham: (decreased size) ham<te296c/te296c> ZDB-PUB-970210-30; (decreased size) ham<to16/to16> ZDB-PUB-970210-30
- sox9b (SRY-box transcription factor 9b): (decreased size) WT + MO2-sox9b + MO3-sox9b ZDB-PUB-050209-1
